microRNA set: MH2 domain binding (GO:0035500)
Species: Homo sapiens
Database: miEAA, GO Annotations indirect mature

microRNAs (146):
hsa-let-7a-2-3p hsa-let-7a-5p hsa-let-7b-5p hsa-let-7c-3p hsa-let-7c-5p hsa-let-7d-5p hsa-let-7e-5p hsa-let-7f-5p hsa-let-7g-3p hsa-let-7g-5p hsa-let-7i-5p hsa-miR-1-3p hsa-miR-106a-5p hsa-miR-106b-5p hsa-miR-107 hsa-miR-10a-3p hsa-miR-1244 hsa-miR-1245b-3p hsa-miR-1252-3p hsa-miR-125b-5p hsa-miR-1276 hsa-miR-1296-3p hsa-miR-1297 hsa-miR-1304-5p hsa-miR-130b-3p
hsa-miR-142-3p hsa-miR-142-5p hsa-miR-145-5p hsa-miR-154-5p hsa-miR-15a-5p hsa-miR-15b-5p hsa-miR-16-1-3p hsa-miR-16-5p hsa-miR-17-3p hsa-miR-17-5p hsa-miR-181a-5p hsa-miR-181b-5p hsa-miR-181c-5p hsa-miR-181d-5p hsa-miR-185-5p hsa-miR-18a-5p hsa-miR-194-5p hsa-miR-196a-5p hsa-miR-196b-5p hsa-miR-19a-5p hsa-miR-19b-1-5p hsa-miR-19b-2-5p hsa-miR-202-3p hsa-miR-204-5p hsa-miR-205-5p
hsa-miR-2052 hsa-miR-20a-5p hsa-miR-20b-5p hsa-miR-219a-5p hsa-miR-222-5p hsa-miR-23a-3p hsa-miR-23b-3p hsa-miR-24-3p hsa-miR-25-3p hsa-miR-26a-5p hsa-miR-29b-3p hsa-miR-30a-3p hsa-miR-30d-3p hsa-miR-30e-3p hsa-miR-3143 hsa-miR-3191-5p hsa-miR-3199 hsa-miR-32-5p hsa-miR-326 hsa-miR-330-5p hsa-miR-335-3p hsa-miR-338-5p hsa-miR-33a-5p hsa-miR-33b-3p hsa-miR-33b-5p
hsa-miR-340-5p hsa-miR-34a-5p hsa-miR-3529-3p hsa-miR-363-3p hsa-miR-365a-5p hsa-miR-365b-5p hsa-miR-3662 hsa-miR-367-3p hsa-miR-3688-3p hsa-miR-370-3p hsa-miR-3978 hsa-miR-4257 hsa-miR-4261 hsa-miR-4262 hsa-miR-4311 hsa-miR-4418 hsa-miR-4445-5p hsa-miR-4450 hsa-miR-4458 hsa-miR-4500 hsa-miR-4720-3p hsa-miR-4727-3p hsa-miR-4738-3p hsa-miR-4775 hsa-miR-4782-3p
hsa-miR-4796-3p hsa-miR-4804-3p hsa-miR-485-5p hsa-miR-490-3p hsa-miR-490-5p hsa-miR-491-5p hsa-miR-493-5p hsa-miR-495-3p hsa-miR-5003-3p hsa-miR-506-5p hsa-miR-508-3p hsa-miR-509-3-5p hsa-miR-509-5p hsa-miR-518c-5p hsa-miR-519d-3p hsa-miR-543 hsa-miR-548ah-3p hsa-miR-548am-3p hsa-miR-548ar-3p hsa-miR-548o-3p hsa-miR-5590-3p hsa-miR-5681b hsa-miR-583 hsa-miR-591 hsa-miR-627-3p
hsa-miR-629-3p hsa-miR-633 hsa-miR-648 hsa-miR-6502-3p hsa-miR-6760-5p hsa-miR-6764-3p hsa-miR-6766-3p hsa-miR-6824-3p hsa-miR-6830-3p hsa-miR-6847-5p hsa-miR-6857-5p hsa-miR-6869-5p hsa-miR-6878-5p hsa-miR-760 hsa-miR-8052 hsa-miR-8485 hsa-miR-892c-5p hsa-miR-92a-3p hsa-miR-92b-3p hsa-miR-93-5p hsa-miR-98-5p
